Organism: Homo sapiens
Source: CellMarker 2.0
Tissue: Jejunum
Condition: normal

Marker genes (2):
- CD24 (CD24 molecule): experiment (PMID 23553902)
- CD44 (CD44 molecule (IN blood group)): experiment (PMID 23553902)

Cell type: Intestinal epithelial stem cell, Jejunum
Cell Ontology: CL:0000034
Papers: Brief report: CD24 and CD44 mark human intestinal epithelial cell populations with characteristics of active and facultative stem cells. Stem cells (Dayton, Ohio) 2013 (PMID 23553902)
